NSC111552
Homo sapiens, Probes & Drugs

Targets (13):
- MAPT (microtubule associated protein tau): biochemical pActivity 4.6
- NSD2 (nuclear receptor binding SET domain protein 2): biochemical pActivity 4.98
- REP: biochemical pActivity 5.66
- TGR: biochemical pActivity 5.05
- MCL1 (MCL1 apoptosis regulator, BCL2 family member): biochemical pActivity 5.22
- FFP: biochemical pActivity 4.35
- DNAB: biochemical pActivity 4.88
- MEN1 (menin 1): biochemical pActivity 4.7
- POLB (DNA polymerase beta): biochemical pActivity 4.5
- KDM4E (lysine demethylase 4E): biochemical pActivity 4.85
- KMT2A (lysine methyltransferase 2A): biochemical pActivity 4.7
- FBXO3 (F-box protein 3): biochemical pActivity 5.2
- RAD51 (RAD51 recombinase): biochemical pActivity 5.55
